Disease: hemolytic-uremic syndrome
Species: Homo sapiens
Database: Alliance of Genome Resources disease annotations
Description: A kidney disease that is characterized by hemolytic anemia, thrombocytopenia, and renal failure caused by platelet thrombi in the microcirculation of the kidney and other organs.
Identifier: DOID:12554
Synonyms: Gasser's syndrome; Gasser syndrome; haemolytic-uraemic syndrome; typical hemolytic uremic syndrome
Parent terms: is a syndrome; is a uremia; is a hemolytic anemia; is a Thrombotic Microangiopathies
Child terms with annotated genes: atypical hemolytic-uremic syndrome (9)
Evidence codes: IAGP association of genotype and phenotype; IDA direct assay; IEA electronic annotation; IEP expression pattern; IMP mutant phenotype

Associated genes (13):
- CFH (complement factor H): implicated via orthology, IEA based on Cfh (Mmu) | implicated, IAGP PMID:14583443
- IL1RN (interleukin 1 receptor antagonist): implicated, IDA PMID:12373296 | marker, IEP PMID:9802632
- PLAT (plasminogen activator, tissue type): marker, IEP PMID:11777999
- PLA2G7 (phospholipase A2 group VII): implicated, IAGP PMID:10873870
- CD46 (CD46 molecule): implicated, IAGP PMID:16189652; IAGP PMID:14615110; IAGP PMID:14566051
- MBL2 (mannose binding lectin 2): implicated, IMP PMID:27378476
- HP (haptoglobin): marker, IEP PMID:6218601
- CCL2 (C-C motif chemokine ligand 2): marker via orthology, IEA based on Ccl2 (Rno)
- C1GALT1C1 (C1GALT1 specific chaperone 1): implicated, IAGP
- F2 (coagulation factor II, thrombin): marker, IEP PMID:9423793
- IL33R (interleukin 33 receptor): marker, IEP PMID:30467800
- GP1BA (glycoprotein Ib platelet subunit alpha): implicated, IAGP PMID:29216383
- CD36 (CD36 molecule (CD36 blood group)): implicated, IDA PMID:16197457

Further genes annotated to more specific terms (7):
- CFHR1 (complement factor H related 1)
- THBD (thrombomodulin)
- CFI (complement factor I)
- C3 (complement C3)
- CFB (complement factor B)
- ADAMTS13 (ADAM metallopeptidase with thrombospondin type 1 motif 13)
- CFHR3 (complement factor H related 3)
